Organism: Homo sapiens
Source: ChEA3, ENCODE ChIP-seq library
Content: genes bound by the factor in one ENCODE ChIP-seq experiment

Putative targets (2290):
AAGAB AAK1 AAMP ABCA11P ABCD4 ABHD13 ABRAXAS2 ABT1 ACAD10 ACAP2 ACBD3 ACBD5 ACBD6 ACO2 ACOT8 ACOX1 ACOX3 ACP2 ACSF3 ACTL6A ACTL8 ACTR6 ACYP1 ADAM17 ADAM28
ADAT2 ADCK1 ADCY6 ADH5 ADPRS ADRM1 ADSL AEN AFF4 AFG1L AFG2A AFTPH AGBL2 AGL AGO1 AGO3 AGPAT3 AGPS AHSA2P AK2 AKAP17A AKIRIN2 AKR1A1 AKTIP ALG10B
ALG14 ALG3 ALG5 ALG8 ALKBH1 ALKBH2 ALKBH3 ALKBH4 ALKBH8 ALMS1 ALYREF AMD1 ANAPC11 ANAPC13 ANAPC4 ANKEF1 ANKRD31 ANKRD34A ANKRD40 ANKRD44 ANKRD54 ANKS1A ANKS3 ANKS6 ANXA11
ANXA4 AP1M1 AP1S2 AP2B1 AP2S1 AP4B1 AP4E1 AP4M1 AP5M1 AP5Z1 APEX2 APLP2 APOM APPL1 APTX AQR ARAF ARB2A ARCN1 AREL1 ARF3 ARF4 ARFIP1 ARFIP2 ARHGAP17
ARHGDIA ARHGEF1 ARHGEF18 ARIH2 ARL5B ARL8B ARMC7 ARMC9 ARPC1A ARPC2 ARPC3 ARV1 ASAH1 ASAH2B ASB1 ASB3 ASB6 ASCC2 ASPSCR1 ASTE1 ATAD1 ATAD3B ATF6B ATF7IP2 ATG13
ATG14 ATG4A ATG4B ATM ATP13A1 ATP5F1A ATP5F1B ATP5F1C ATP5F1E ATP5ME ATP5MK ATP5PD ATP6AP2 ATP6V0A2 ATP6V0D1 ATP6V1D ATP6V1G2 ATPAF1 ATPSCKMT ATR ATXN1L ATXN7L3B AVEN AVL9 B3GAT3
B4GALT7 B9D1 BABAM1 BACE1 BAG4 BAP1 BBS1 BBS12 BBS4 BCDIN3D BCKDK BCL2L2 BCL2L2-PABPN1 BCLAF1 BCS1L BDNF-AS BET1L BHLHE40 BIN3 BIRC2 BLM BLOC1S4 BLOC1S5 BLOC1S5-TXNDC5 BLOC1S6
BLZF1 BMS1P4 BOD1L1 BORCS5 BPGM BPNT2 BRAP BRCA1 BRD7 BRD8 BRD9 BRF2 BRIX1 BTD BTF3 BTG1 BUB3 BUD13 C1QBP CAB39L CAGE1 CALR3 CALU CAMKMT CANX
CARD9 CARS1 CASC2 CASKIN2 CATSPERG CBR4 CCDC121 CCDC126 CCDC134 CCDC137 CCDC15 CCDC150 CCDC152 CCDC22 CCDC25 CCDC39 CCDC40 CCDC47 CCDC51 CCDC71 CCDC82 CCDC9 CCNH CCP110 CCPG1
CCT2 CCT6A CCT6B CCT7 CCT8 CCZ1 CCZ1B CD2BP2 CD33 CD46 CD68 CDC16 CDC20 CDC37 CDC37L1 CDC42 CDCA5 CDCA8 CDK11A CDK11B CDK4 CDK5RAP1 CDK5RAP2 CDK7 CEBPG
CEBPZ CENPH CENPP CENPQ CEP135 CEP164 CEP170 CEP20 CEP295 CEP41 CEP55 CEP57 CEP83 CERS5 CES2 CFAP263 CFAP36 CFAP53 CFAP97 CGGBP1 CHAMP1 CHCHD2 CHCHD3 CHCHD5 CHD8
CHERP CHM CHMP4B CHMP4C CHPF2 CHST14 CHUK CIAO1 CIAO2A CIAO2B CIAPIN1 CIB2 CIRSR CISD3 CLASRP CLCN3 CLDN12 CLEC16A CLNS1A CLTA CLTC CLUHP3 CMC1 CMPK1 CNDP2
CNOT10 CNOT8 CNPPD1 CNST COA4 COA5 COA8 COASY COG1 COG4 COG8 COMMD2 COMMD4 COMMD6 COMT COPG1 COPS2 COPS7B COQ10A COQ10B COQ3 COQ9 CORO1C COX16 COX18
COX5B COX6A1 COX6B1 COX7C COX8A CPAP CPD CPEB3 CPLANE2 CPSF1 CPSF6 CPTP CRACR2B CRADD CREB3 CREB3L4 CREBZF CRK CRLF3 CRTC2 CS CSGALNACT2 CSK CSNK1A1 CSNK1G1
CSNK2A1 CST3 CSTF2 CSTF3 CTBP1 CTNS CTR9 CTTN CTU1 CUL4A CUL9 CWC22 CWC25 CXADR CYB561 CYB561D2 CYB5R4 CYFIP1 CYP4V2 CYRIB CYTH2 DAD1 DBI DBNL DBT
DCAF10 DCAF12 DCAF15 DCAF16 DCAF17 DCAF5 DCAF7 DCAKD DCDC1 DCK DCP1A DCP2 DCTN3 DCTN5 DCUN1D5 DDB1 DDHD1 DDOST DDTL DDX10 DDX19A DDX19B DDX20 DDX23 DDX24
DDX39A DDX46 DDX47 DELE1 DEPDC1B DEPDC4 DEPDC5 DHDDS DHODH DHRS11 DHRS12 DHX15 DHX34 DHX36 DHX57 DHX8 DIAPH1 DIAPH3 DIDO1 DIP2B DIS3L2 DISP1 DLGAP5 DLST DMAP1
DMWD DNAI7 DNAJA1 DNAJB14 DNAJB6 DNAJB9 DNAJC1 DNAJC10 DNAJC14 DNAJC24 DNAL1 DNAL4 DNTTIP1 DNTTIP2 DOCK4 DPAGT1 DPH2 DPH3 DPH6 DPP3 DPP9 DPY19L3 DPY19L4 DR1 DRAP1
DRC4 DRC7 DRG2 DROSHA DSCC1 DSTYK DTWD1 DTYMK DUS1L DUT DXO DYNC1I2 DZIP3 EAF1 ECD ECE2 ECH1 EDC3 EDC4 EDEM2 EDEM3 EDF1 EEFSEC EFCAB11 EFCAB7
EFHC1 EHD3 EIF1B EIF1B-AS1 EIF2B1 EIF2B2 EIF2D EIF3D EIF3F EIF3H EIF3I EIF3K EIF3L EIF3M EIF4A1 EIF4B EIF4E2 EIF4EBP1 EIF4EBP2 EIF4G1 EIF5 ELAC1 ELAC2 ELMOD2 ELOF1
ELP2 EMC1 EMC3 EMC4 EME1 EME2 ENO1-AS1 ENOPH1 ENOX2 ENTPD3-AS1 ENY2 EP400 EPB41L2 EPN1 ERCC4 ERCC5 ERGIC1 ERI1 ERI2 ERICH1 ERLIN2 ERP44 ERVK13-1 ETAA1 ETF1
ETFRF1 EXD2 EXD3 EXO1 EXOC1 EXOC2 EXOC5 EXOC7 EXOSC3 EXOSC4 EXOSC5 EYA3 EZR FAF1 FAF2 FAM114A2 FAM120AOS FAM120B FAM13B FAM149B1 FAM174A FAM234A FAM76B FAM8A1 FAM91A1
FANCC FANCD2 FANCG FANCI FANCL FANCM FARSA FASTKD1 FASTKD4 FASTKD5 FBXL18 FBXL4 FBXL6 FBXL8 FBXL9P FBXO22 FBXO24 FBXO28 FBXO38 FBXO43 FBXO46 FBXW4 FBXW8 FBXW9 FDPS
FEM1B FEN1 FIBP FIZ1 FKBP1A FKBP1A-SDCBP2 FKBP3 FKBP8 FKBPL FLAD1 FLOT2 FN3KRP FNTA FRA10AC1 FRG1 FRS2 FRYL FSIP1 FTH1 FUBP3 FYCO1 FYRD1 G3BP2 G6PC3 GABPB1-IT1
GAK GALE GALK2 GALNT10 GANAB GATAD1 GATB GBA2 GCN1 GCSH GDAP1 GDAP2 GDI2 GEMIN6 GEMIN7 GEMIN8 GEN1 GFM1 GFM2 GFUS GGACT GGT7 GIN1 GINS2 GINS3
GLE1 GLI4 GLRX3 GLT8D1 GLTP GLYCTK GMCL1 GMEB1 GNA12 GNAI3 GNAS-AS1 GNL2 GNL3L GNPAT GNPDA2 GNPTG GOLGA1 GOLGA5 GOLGB1 GOLM2 GOLPH3 GON4L GOSR1 GOSR2 GPAA1
GPALPP1 GPATCH11 GPATCH2 GPATCH4 GPATCH8 GPCPD1 GPR108 GPR35 GPS1 GRPEL2 GSTCD GSTK1 GTF2A2 GTF2H2 GTF2H2B GTF2H2C GTF2H2C_2 GTF2IRD2 GTF2IRD2B GTF3C3 GTF3C6 GTPBP4 GTSE1 GUK1 GUSBP1
GUSBP4 HACL1 HARBI1 HARS1 HARS2 HAT1 HAUS1 HAUS6 HCCS HCFC1R1 HDAC1 HDAC8 HEATR1 HEATR5B HEATR6 HEBP2 HELQ HERC2P2 HERPUD2 HIF1AN HIGD2A HIGD2B HINFP HIP1 HIRA
HJURP HM13 HMBS HMGN1 HMGN4 HMGXB3 HNRNPA1L2 HNRNPA2B1 HNRNPA3 HNRNPC HNRNPR HNRNPUL2 HNRNPUL2-BSCL2 HPD HPS6 HRAS HSBP1 HSD17B10 HSPA14 HSPBAP1 HSPE1 HSPE1-MOB4 HSPH1 HUS1 IARS2
IDH3B IDUA IFNGR1 IFT20 IFT22 IFT56 IFT70B IFT81 IFT88 IGF2R IGHMBP2 IL10RB IL11RA ILK IMP4 IMPACT INCENP ING4 INO80B INO80B-WBP1 INPP5B INSIG2 INTS1 INTS11 INTS12
INTS5 INTS7 INTS9 IPO8 IPPK IQGAP3 IRAK1 IRF2BP1 ITFG1 ITFG2 ITGB1 ITGB1BP1 ITGB3BP JAK3 JMJD4 JMJD6 JPX JRKL KAT8 KATNIP KBTBD4 KCTD14 KCTD18 KCTD5 KDM2B
KDM5A KHDC4 KHNYN KIAA0319L KIF14 KIF18A KIF18B KIF20A KIF22 KIF23 KIF3B KIF9 KIN KLC2 KLHDC2 KLHDC3 KLHDC4 KLHL17 KLHL18 KLHL2 KLHL20 KPNA4 KRABD4 KRCC1 KRR1
KXD1 KYAT1 KYAT3 LAMTOR2 LAMTOR3 LANCL1 LAP3 LARS1 LAS1L LCMT1 LEMD2 LEMD3 LENG1 LEPROTL1 LETM1 LIG4 LIN7C LINC00115 LINC00265 LINC00467 LINC00526 LLPH LMBRD2 LMNB2 LNP1
LOH12CR2 LONP2 LPXN LRFN4 LRRC59 LRRC61 LRRC8A LRSAM1 LRWD1 LSM10 LSM3 LSM4 LSR LTN1 LTO1 LTV1 LUC7L2 LUC7L3 LYAR LYPLA2 LYSMD1 LZTFL1 M6PR MAEA MAGED1
MAGEH1 MAGOH MAK16 MAN1A2 MANBAL MANSC1 MAP1S MAP2K5 MAP2K6 MAP3K11 MAP3K13 MAP3K7 MAPK1IP1L MAPK8IP3 MAPK9 MAPKAPK2 MARCHF5 MARCHF6 MARK3 MARS1 MAU2 MBTPS2 MCF2L MCM10 MCM3
MCM4 MCM8 MCPH1 MCRIP1 MCRS1 MDH1 MDH2 MDM2 MDM4 ME2 MED10 MED11 MED15 MED18 MED20 MED23 MED30 MED31 MED4 MED6 MED8 MEF2A MEGF8 MELK METAP2
METTL13 METTL14 METTL15 METTL18 METTL2A METTL5 METTL6 METTL9 MFAP1 MFAP3 MFN1 MFSD12 MGAT1 MICOS10 MIEF1 MIGA1 MIMS1 MINDY1 MIOS MIPEP MIR1538 MIR212 MIR2861 MIR3175 MIR3610
MIR3928 MIR3960 MIR4453HG MIR4515 MIR4519 MIR4707 MIR4734 MIR4741 MIR572 MIR658 MIR718 MKRN2 MLLT1 MMAA MMUT MNAT1 MOAP1 MOCS3 MON1B MON2 MORC3 MOSPD2 MPV17 MRM1 MRM2
MRPL1 MRPL10 MRPL12 MRPL13 MRPL21 MRPL23 MRPL24 MRPL27 MRPL28 MRPL30 MRPL33 MRPL38 MRPL39 MRPL40 MRPL44 MRPL47 MRPL50 MRPL52 MRPL58 MRPS10 MRPS16 MRPS18A MRPS18C MRPS21 MRPS23
MRPS26 MRPS27 MRPS31 MRPS33 MRPS34 MRTO4 MSANTD4 MSRB1 MST1P2 MTA1 MTAP MTCH1 MTERF1 MTERF4 MTF1 MTFR1L MTFR2 MTG2 MTHFR MTMR14 MTR MTRF1 MTRF1L MTX1 MUL1
MYBBP1A MYCBP MYL12B MYL6B MYO19 MZT1 N4BP1 N4BP2L2 NAA15 NAA35 NABP2 NADSYN1 NAIF1 NARS1 NASP NAT14 NAT9 NBPF11 NBR2 NCAPH2 NCBP1 NCBP2 NCK1 NCLN NCOA3
NDOR1 NDUFA1 NDUFA12 NDUFA13 NDUFAB1 NDUFAF1 NDUFAF4 NDUFB3 NDUFB5 NDUFB6 NDUFB9 NDUFS3 NDUFS8 NDUFV1 NECAP1 NECAP2 NEDD1 NEK8 NEK9 NELFB NEMP1 NEMP2 NF1 NF2 NFAT5
NFKBIL1 NFS1 NFX1 NFXL1 NGDN NGEF NGRN NHP2 NICN1 NIF3L1 NIFK NIPA2 NIPBL NIT1 NKAP NKAPP1 NKIRAS1 NLE1 NME1 NME1-NME2 NME7 NOAZFP NOC2L NOC3L NOL12
NOL6 NOL7 NOP10 NOP2 NOP53 NOP58 NOSIP NPM3 NPRL2 NR1H2 NRDC NRM NSL1 NSMCE1 NSMCE2 NSMCE4A NSUN5 NSUN5P1 NSUN5P2 NSUN6 NTAQ1 NTHL1 NTPCR NUB1 NUDC
NUDT12 NUDT13 NUDT21 NUDT22 NUDT6 NUF2 NUFIP1 NUP107 NUP214 NUP35 NUP54 NUP58 NUP88 NUS1 NXT1 OBI1 OBSL1 ODF2 OFD1 OGG1 OLA1 OMA1 OPA1 OPA3 OPN3
ORC2 ORC3 ORC5 ORMDL2 ORMDL3 OSBPL11 OSBPL7 OSBPL8 OSGEPL1 OST4 OSTC OSTM1 OTUD7B OVCA2 PABPC1L PAFAH1B2 PAFAH2 PAIP2 PAK2 PALB2 PAN2 PANX1 PAPSS1 PARG PARK7
PARL PARS2 PATZ1 PCCA PCED1A PCID2 PCSK7 PCYT1A PDAP1 PDCD7 PDGFA PDIA4 PDLIM5 PDP1 PDPK1 PDS5A PDSS1 PDZD11 PELI1 PEX11A PEX12 PEX26 PEX3 PEX7 PFDN2
PFDN5 PGAM5 PGAP2 PGAP3 PGAP6 PGBD1 PGK1 PGS1 PHF14 PHF20L1 PHF5A PHLDB3 PHOSPHO2 PHRF1 PHYKPL PICK1 PIGC PIGG PIGH PIGL PIGM PIGQ PIGV PIGY PIH1D2
PIK3C3 PIK3R4 PIKFYVE PILRB PIP4K2B PIP4K2C PITHD1 PJA1 PLAGL2 PLD3 PLEKHA1 PLEKHA3 PLEKHM1P1 PLEKHM2 PLEKHM3 PLPBP PLPP6 PLRG1 PML PMM1 PMM2 PMPCA PMPCB PMS1 PMS2
PMS2P3 PMS2P4 PNISR PNN POFUT2 POGLUT1 POGZ POLA1 POLDIP2 POLG2 POLI POLM POLQ POLR1E POLR2C POLR2D POLR2F POLR2G POLR2K POLR2M POLR3D POLRMT POM121C POP1 POP4
POP5 POT1 PPHLN1 PPIB PPID PPIE PPIH PPIL4 PPM1B PPM1G PPP1R35 PPP2CB PPP2R3C PPP4C PPP4R3B PPRC1 PRDM4 PRDX5 PRELID1 PREPL PRIM2 PRIMPOL PRKAB1 PRKAG1 PRKCSH
PRKD2 PRKDC PRMT6 PRP4K PRPF18 PRPF19 PRPF3 PRPF31 PRPF38A PRPF6 PRPF8 PRR14L PRUNE1 PSD4 PSEN1 PSMA6 PSMA7 PSMB3 PSMB4 PSMB7 PSMC1 PSMC3 PSMC4 PSMC6 PSMD10
PSMD11 PSMD4 PSMD6 PSMD7 PSMD8 PSMD9 PSME3 PSMG3 PSMG3-AS1 PSPH PTP4A2 PTPN1 PTPN23 PTPN6 PTRH1 PTRH2 PTS PUM3 PUS1 PUS3 PWP2 PYCR2 PYGO2 PYROXD1 PYROXD2
QARS R3HDM4 RAB11B RAB12 RAB18 RAB1B RAB24 RAB4A RAB4B RAB4B-EGLN2 RAB5B RAB5C RAB7A RAB8A RABEPK RABGAP1 RABGEF1 RABL2A RABL2B RABL3 RACGAP1 RACK1 RAD1 RAD18 RAD21
RAD23A RAD50 RAD51 RAD51C RAD54L RAI1 RAI14 RALGAPB RANBP10 RAP1B RAP2C RAPH1 RARS1 RARS2 RB1 RBBP5 RBBP7 RBBP8 RBBP9 RBM15 RBM19 RBM28 RBM3 RBM34 RBM45
RBM8A RBMX2 RBMXL1 RBSN RCC1L RCHY1 RECQL RELA RER1 RFC2 RFC3 RFC4 RFC5 RFESD RFWD3 RFXANK RGL2 RGP1 RGS5 RHOG RHOT2 RIC8B RIDA RING1 RINL
RINT1 RIOK1 RIPK4 RLIM RMND1 RNASEH1 RNASEH1-DT RNF113A RNF115 RNF123 RNF144B RNF168 RNF185 RNF214 RNF216 RNF31 RNF4 RNF41 RNGTT RNMT ROMO1 RP9 RPA2 RPAIN RPAP1
RPE RPF2 RPIA RPL11 RPL12 RPL18A RPL23 RPL24 RPL26 RPL26L1 RPL27 RPL28 RPL29 RPL3 RPL30 RPL32 RPL34 RPL36A RPL36A-HNRNPH2 RPL36AL RPL37 RPL37A RPL38 RPL39 RPL4
RPL41 RPLP0 RPLP1 RPRD1B RPS10 RPS10-NUDT3 RPS13 RPS14 RPS15 RPS16 RPS17 RPS19 RPS19BP1 RPS20 RPS21 RPS23 RPS26 RPS27 RPS27L RPS3 RPS3A RPS4Y1 RPS6 RPS6KB2 RPS6KC1
RPS7 RPSA RPUSD1 RRAGA RRM1 RRN3 RRP15 RRP8 RRS1 RSAD1 RSBN1 RSL1D1 RTCA RTKN2 RTL8C RTN4 RTTN RUVBL1 RUVBL2 RWDD2A RWDD3 RWDD4 S100PBP SAAL1 SACK1G
SAMM50 SAP30BP SAP30L SAP30L-AS1 SAR1A SAR1B SARS1 SARS2 SART1 SART3 SAT1 SBDS SBDSP1 SBNO2 SCAF8 SCAMP2 SCAMP3 SCAND2P SCAND3 SCARF2 SCARNA2 SCFD1 SCNM1 SCO1 SCRN3
SCYL3 SDAD1 SDCCAG8 SDF2L1 SDF4 SDHAF1 SDHB SDHC SDHD SDSL SEC13 SEC14L1 SEC22B SEC23A SEC23IP SEC24A SEC31A SEC61A1 SECISBP2 SEL1L SELENOK SEM1 SEMA4B SENP2 SENP7
SEPTIN10 SERGEF SERINC1 SERP1 SERPINA5 SERPINB1 SETDB1 SETX SF3A1 SF3A2 SF3A3 SF3B1 SF3B2 SF3B5 SFSWAP SFXN1 SGO2 SGTA SH2B1 SH3GL1 SH3TC1 SHKBP1 SIKE1 SIPA1L3 SIRT2
SKA1 SKIC8 SKP2 SLC12A2-DT SLC12A4 SLC15A4 SLC25A15 SLC25A16 SLC25A17 SLC25A24 SLC25A25 SLC25A3 SLC25A5-AS1 SLC30A6 SLC30A7 SLC30A9 SLC33A1 SLC35A1 SLC35A2 SLC35A3 SLC35B3 SLC35D2 SLC35E3 SLC37A3 SLC38A10
SLC38A9 SLC39A1 SLC39A3 SLC39A6 SLC4A2 SLC50A1 SLC52A2 SLC60A2 SLC67A2 SLC71A3P SLFN5 SLU7 SLX9 SMAP1 SMAP2 SMARCC1 SMARCD1 SMC5 SMC6 SMG5 SMG8 SMIM26 SMNDC1 SMPD1 SMUG1
SNAPC1 SNAPC5 SNAPIN SNF8 SNHG20 SNHG6 SNRNP200 SNRNP27 SNRNP40 SNRPA1 SNRPB2 SNRPD1 SNRPD2 SNRPE SNU13 SNW1 SNX11 SNX14 SNX3 SOCS5 SP110 SP140L SPAG7 SPAG8 SPATA2
SPATA2L SPATA6 SPC25 SPHK2 SPIN2B SPIN3 SPRYD3 SPSB2 SPTLC1 SPTLC2 SPTY2D1 SRBD1 SRCAP SREK1IP1 SRFBP1 SRP14 SRP54 SRP72 SRPK2 SRPRA SRRT SRSF5 SRSF9 SSBP1 SSR2
SSR3 SSRP1 ST20 STAG3L1 STAG3L2 STAG3L3 STAT2 STAU1 STK11IP STK16 STK24 STK38L STK4 STN1 STOML1 STOML2 STRADA STRAP STX12 STX16 STX16-NPEPL1 STX18 STX18-AS1 STYXL1 SUB1
SUDS3 SUGT1 SUMO1 SUMO1P3 SUPT20H SUPT4H1 SUPT5H SURF1 SURF2 SURF4 SURF6 SUSD1 SVOP SWT1 SYAP1 SYCE3 SYF2 SYMPK SYNCRIP SYNJ1 SYNJ2BP SYNJ2BP-COX16 SYNRG SYT11 SYVN1
SZT2 TAB3 TACO1 TAF1 TAF10 TAF11 TAF12 TAF13 TAF1A TAF1B TAF1D TAF7 TANGO6 TASOR2 TATDN1 TATDN3 TBC1D12 TBC1D13 TBC1D14 TBC1D15 TBC1D19 TBC1D7 TBCE TBCEL TBP
TCEANC TCOF1 TCP1 TDG TDP1 TDP2 TECPR1 TEFM TEKT4P2 TENT2 TEP1 TERC TERF1 TERF2 TERF2IP TERT TES TEX10 TFAM TFB1M TFB2M TFE3 TFF3 TFIP11 TFRC
TGDS TGFBRAP1 TGIF2 THADA THAP1 THAP10 THAP2 THAP5 THAP6 THAP7-AS1 THAP9 THOC2 THOC5 THPO THSD1P1 THUMPD3 TIMM10 TIMM10B TIMM17A TIMM8B TIMMDC1 TIPIN TIPRL TIRAP TKFC
TLN1 TM2D3 TM7SF3 TM9SF1 TM9SF2 TMA7 TMBIM6 TMC4 TMCO1 TMED10 TMED10P1 TMED2 TMED3 TMEM101 TMEM115 TMEM116 TMEM126A TMEM128 TMEM147 TMEM14C TMEM160 TMEM161B TMEM167A TMEM179B TMEM184C
TMEM186 TMEM198 TMEM198B TMEM203 TMEM208 TMEM214 TMEM234 TMEM35B TMEM39A TMEM41A TMEM53 TMEM59 TMEM67 TMEM68 TMEM69 TMEM79 TMEM9B TMF1 TMLHE TMUB1 TMUB2 TMX1 TMX3 TNFAIP1 TNFRSF1A
TNKS TNRC6A TOB2P1 TOLLIP TOMM20 TOMM22 TOP3A TOP3B TOPBP1 TOR1A TOR1AIP2 TOR3A TPD52L2 TPGS1 TPK1 TPRKB TPT1 TRA2B TRADD TRAF1 TRAF3IP2-AS1 TRAFD1 TRAIP TRAPPC1 TRAPPC11
TRAPPC2 TRAPPC2B TRAPPC3 TRAPPC4 TRAPPC8 TRIM15 TRIM35 TRIM56 TRIP11 TRIP13 TRIP4 TRMT10B TRMT10C TRMT112 TRMT13 TRMT1L TRMT2A TRMT44 TRMT6 TRMT61A TRNT1 TRO TRPT1 TSC2 TSC22D4
TSEN15 TSEN54 TSLIG3B TSNAX TSNAX-DISC1 TSPAN32 TTC1 TTC13 TTC23L TTC4 TTF1 TTI2 TTK TTLL1 TUBGCP3 TUBGCP4 TUBGCP6 TUSC2 TUT1 TVP23B TXLNA TXLNG TXLNGY TXNDC12 TXNDC5
TXNDC9 TXNL1 TXNRD2 TYMS TYW1 TYW1B TYW2 TYW5 U2AF1L4 U2SURP UACA UBA2 UBA52 UBA6 UBA6-DT UBAC1 UBAC2-AS1 UBE2E3 UBE2F UBE2F-SCLY UBE2G1 UBE2G2 UBE2J2 UBE2L3 UBE2V1
UBE2V2 UBE2Z UBE4A UBFD1 UBL3 UBL5 UBOX5 UBR1 UBR2 UBR4 UBXN1 UBXN10 UBXN8 UCHL5 UCK1 UEVLD UFD1 UFM1 UGGT1 ULK3 ULK4 UMPS UNC45A UNC50 UQCR11
UQCRFS1 UQCRQ URB2 URM1 USE1 USF1 USP10 USP11 USP20 USP30 USP32 USP36 USP38 USP4 USP8 USPL1 UTP11 UTP14A UTP18 UTP23 UTP25 UTP3 UTP6 VAC14 VAMP3
VANGL1 VCF2 VEZF1 VIRMA VMA12 VMA21 VMP1 VPS11 VPS16 VPS18 VPS25 VPS33A VPS33B VPS37B VPS37C VPS39 VPS41 VPS4A VPS53 VPS72 VTA1 VTI1A VTI1B VWA8 WARS1
WASF1 WASH5P WASH7P WASHC3 WASHC4 WASHC5 WASL WBP1 WBP11 WDR1 WDR18 WDR24 WDR25 WDR3 WDR31 WDR35 WDR37 WDR43 WDR48 WDR55 WDR70 WDR73 WDR75 WDR83OS WDR93
WFDC3 WHRN WIPF2 WRAP53 WRAP73 WRNIP1 WSB2 WTAP WWP2 XAB2 XKR8 XPC XPNPEP3 XPO5 XPOT XRCC4 XRCC5 XTBD1 YAE1 YBEY YIF1A YIPF1 YIPF3 YIPF5 YJU2
YKT6 YRDC YTHDF3 YWHAB YWHAZ ZBED11 ZBED8L ZBTB26 ZBTB3 ZBTB37 ZBTB39 ZBTB48 ZBTB49 ZC3H10 ZC3H13 ZC3H18 ZC3HC1 ZCCHC9 ZCRB1 ZDBF2 ZDHHC12 ZDHHC13 ZDHHC16 ZDHHC4 ZDHHC7
ZDHHC8 ZER1 ZFAND2A ZFAND4 ZFAT ZFC3H1 ZFP14 ZFP37 ZFP41 ZFP62 ZFYVE1 ZKSCAN1 ZKSCAN3 ZKSCAN4 ZKSCAN5 ZKSCAN7 ZKSCAN8 ZMPSTE24 ZNF101 ZNF112 ZNF12 ZNF121 ZNF148 ZNF155 ZNF160
ZNF169 ZNF17 ZNF174 ZNF175 ZNF18 ZNF180 ZNF184 ZNF197 ZNF205 ZNF211 ZNF213 ZNF214 ZNF221 ZNF222 ZNF224 ZNF225 ZNF227 ZNF229 ZNF23 ZNF230 ZNF233 ZNF234 ZNF235 ZNF24 ZNF251
ZNF252P ZNF256 ZNF26 ZNF263 ZNF266 ZNF268 ZNF273 ZNF274 ZNF275 ZNF277 ZNF283 ZNF284 ZNF285 ZNF286A ZNF3 ZNF317 ZNF324 ZNF333 ZNF334 ZNF337 ZNF343 ZNF362 ZNF397 ZNF398 ZNF408
ZNF416 ZNF417 ZNF425 ZNF43 ZNF430 ZNF431 ZNF44 ZNF45 ZNF460 ZNF461 ZNF473 ZNF485 ZNF490 ZNF493 ZNF500 ZNF501 ZNF511 ZNF512 ZNF513 ZNF517 ZNF528 ZNF530 ZNF543 ZNF546 ZNF548
ZNF549 ZNF551 ZNF552 ZNF561 ZNF562 ZNF564 ZNF568 ZNF569 ZNF572 ZNF573 ZNF579 ZNF580 ZNF581 ZNF582 ZNF585A ZNF585B ZNF587 ZNF593 ZNF594 ZNF598 ZNF605 ZNF610 ZNF616 ZNF619 ZNF620
ZNF621 ZNF622 ZNF623 ZNF625 ZNF625-ZNF20 ZNF626 ZNF629 ZNF658 ZNF674 ZNF680 ZNF684 ZNF691 ZNF692 ZNF695 ZNF7 ZNF700 ZNF707 ZNF708 ZNF724 ZNF738 ZNF740 ZNF749 ZNF767P ZNF770 ZNF772
ZNF773 ZNF774 ZNF776 ZNF778 ZNF780B ZNF79 ZNF791 ZNF792 ZNF799 ZNF800 ZNF805 ZNF808 ZNF81 ZNF814 ZNF815P ZNF816 ZNF816-ZNF321P ZNF829 ZNF830 ZNF84 ZNF841 ZNF846 ZNF85 ZNF890P ZNF91
ZNHIT2 ZNHIT3 ZNHIT6 ZPR1 ZRANB2 ZRSR2 ZSCAN16 ZSCAN20 ZSCAN21 ZSCAN22 ZSCAN23 ZSCAN32 ZSCAN9 ZSWIM6 ZZEF1

Experiment (factor, cell type, genome): GABPA HEPG2 HG19
